# C-X-C chemokine binding

Organism: Macaca mulatta
Source: Gene Ontology annotations
Aspect: molecular function
Evidence codes: IEA electronic annotation

Binding to a C-X-C chemokine; C-X-C chemokines have a single amino acid between the first two cysteines of the characteristic four cysteine motif.

Genes annotated directly (3):
- CXCR6 (C-X-C motif chemokine receptor 6): enables, IEA
- ACKR3 (atypical chemokine receptor 3): enables, IEA
- ACKR5 (atypical chemokine receptor 5): enables, IEA

Further genes annotated to more specific terms (2):
CXCR1, CXCR2

Identifier: GO:0019958
Parent terms: is a chemokine binding
Child terms with annotated genes: interleukin-8 binding (2)
